# transmedullary neuron Tm20

Organism: Drosophila melanogaster
Source: FlyBase phenotype annotations (phenotypic class, or the anatomical structure affected)

Transmedullary neuron that has dendritic arborization in medulla layers M1-M3, as well as presynaptic sites in M8 (Fischbach and Dittrich, 1989; Gao et al., 2008). In the medulla, it spans just one column (Kind et al., 2021), and receives input from lamina monopolar neuron L3 (Takemura et al., 2013) and an R8 photoreceptor (Kind et al., 2021). Its axon follows the anterior edge of its cognate medulla column (Ting et al., 2014), then crosses the second optic chiasma and projects to lobula layer 5 (Fischbach and Dittrich, 1989; Gao et al., 2008). It provides input to the lobula intrinsic neuron Li4 via many synapses (Lin et al., 2016). It is a cholinergic neuron (Gao et al., 2008). There is usually one of these cells per optic column (Nern et al., 2025).

Genes whose perturbation gives this phenotype (2):
- babo (baboon): babo<9> (somatic clone) PMID:24462039; babo<52> (somatic clone) PMID:24462039
- Smox (Smad on X): Smox<F4> (somatic clone) PMID:24462039

Identifier: FBbt:00003808
Synonyms: Tm20
Parent terms: is a narrow field transmedullary neuron; is a Notch ON hemilineage secondary neuron; is a adult cholinergic neuron
